Organism: Mus musculus (genes given as human orthologs)
Source: Harmonizome dataset MPO Gene-Phenotype Associations
Set type: phenotype
Association: gene-phenotype associations from phenotyping studies of knockout mice
Measurement: association by various assays depending on phenotype

Genes (36):
- ALKBH1 (alkB homolog 1, histone H2A dioxygenase)
- AURKB (aurora kinase B)
- BIRC5 (baculoviral IAP repeat containing 5)
- BRCA1 (BRCA1 DNA repair associated)
- CDX2 (caudal type homeobox 2)
- COPS2 (COP9 signalosome subunit 2)
- CUL7 (cullin 7)
- DNM1L (dynamin 1L)
- EGFR (epidermal growth factor receptor)
- EGLN1 (egl-9 family hypoxia inducible factor 1)
- EHMT2 (euchromatic histone lysine methyltransferase 2)
- ELAVL1 (ELAV like RNA binding protein 1)
- EOMES (eomesodermin)
- EPCAM (epithelial cell adhesion molecule)
- ESRRB (estrogen related receptor beta)
- FEN1 (flap structure-specific endonuclease 1)
- FZR1 (fizzy and cell division cycle 20 related 1)
- GAB1 (GRB2 associated binding protein 1)
- HAND1 (heart and neural crest derivatives expressed 1)
- HGF (hepatocyte growth factor)
- IL11RA (interleukin 11 receptor subunit alpha)
- MAPK14 (mitogen-activated protein kinase 14)
- MDFI (MyoD family inhibitor)
- MET (MET proto-oncogene, receptor tyrosine kinase)
- MFN2 (mitofusin 2)
- PNPLA6 (patatin like domain 6, lysophospholipase)
- PRDM1 (PR/SET domain 1)
- RTEL1 (regulator of telomere elongation helicase 1)
- RYBP (RING1 and YY1 binding protein)
- SALL4 (spalt like transcription factor 4)
- SENP2 (SUMO specific peptidase 2)
- TEAD4 (TEA domain transcription factor 4)
- TFAP2C (transcription factor AP-2 gamma)
- TFDP1 (transcription factor Dp-1)
- THBD (thrombomodulin)
- TTPA (alpha tocopherol transfer protein)

Gene set: decreased trophoblast giant cell number
fewer than normal number of cells of the extraembryonic cell layer that contributes to the placenta (Mammalian Phenotype Ontology, MP_0001713)
Link: http://www.informatics.jax.org/searches/Phat.cgi?id=MP:0001713
